extracellular transport
Homo sapiens, Harmonizome dataset GO Biological Process Annotations 2023

The transport of substances that occurs outside cells. (Gene Ontology, GO_0006858)

Link: http://amigo.geneontology.org/amigo/term/GO_0006858
Set type: biological process
Association: gene-biological process associations from curated gene annotations
Measurement: association by literature curation

Genes (14):
- ADCY10 (adenylate cyclase 10)
- ARRDC1 (arrestin domain containing 1)
- CABYR (calcium binding tyrosine phosphorylation regulated)
- CCDC40 (coiled-coil domain 40 molecular ruler complex subunit)
- DNAAF11 (dynein axonemal assembly factor 11)
- DNAAF19 (dynein axonemal assembly factor 19)
- DNAAF2 (dynein axonemal assembly factor 2)
- ROPN1L (rhophilin associated tail protein 1 like)
- SPA17 (sperm autoantigenic protein 17)
- SPAG17 (sperm associated antigen 17)
- SPAG6 (sperm associated antigen 6)
- SPEF2 (sperm flagellar and cilia associated 2)
- TSG101 (tumor susceptibility 101)
- WWP2 (WW domain containing E3 ubiquitin protein ligase 2)
